temephos
Homo sapiens, DSigDB

Evidence: text mining of abstracts

Genes named with it (8):
- AATF (apoptosis antagonizing transcription factor): PMID 24282132, 21787695, 24893121, 24299217, 23242358, 23220411
- ACHE (acetylcholinesterase (Yt blood group)): PMID 23576326, 23298666, 23666323, 23896224, 23959487, 21300017
- CYGB (cytoglobin): PMID 22870187, 24069492, 23715182, 23540124, 24652181
- DDT (D-dopachrome tautomerase): PMID 24981885, 21575154, 21870971, 22299463, 21300017, 23431623
- IL10 (interleukin 10): PMID 20306466, 23913854, 23913854, 23526148, 23186831
- IL6 (interleukin 6): PMID 24503057, 24503057, 20813107, 20813107, 23526148, 23186831
- INS (insulin): PMID 22224077, 21846291, 21840335, 23978098, 23978102
- PALLD (palladin, cytoskeletal associated protein): PMID 25102600, 21290936, 22910718, 24981885, 21787695, 23437552
